# VINPOCETINE

Organism: Homo sapiens
Source: DGIdb

Targets (5):
- EHMT2 (euchromatic histone lysine methyltransferase 2): DTC
- KCNH2 (potassium voltage-gated channel subfamily H member 2): DTC
- PDE1C (phosphodiesterase 1C): inhibitor; GuideToPharmacology
- PDE1A (phosphodiesterase 1A): inhibitor; GuideToPharmacology
- DRD1 (dopamine receptor D1): DTC
